Disease: osteogenesis imperfecta type 7
Species: Caenorhabditis elegans
Database: Alliance of Genome Resources disease annotations
Description: An osteogenesis imperfecta that has material basis in mutation in the CRTAP gene on chromosome 3p22.
Identifier: DOID:0110337
Synonyms: OI2B; OI7; OI, Type VII; Osteogenesis imperfecta, perinatal lethal, autosomal recessive; osteogenesis imperfecta, type 2B; osteogenesis imperfecta, type IIB
Parent terms: is a autosomal recessive disease; is a osteogenesis imperfecta
Evidence codes: IEA electronic annotation

Associated genes (1):
- Y73F8A.26 (Leprecan-like alpha-helical domain-containing protein): implicated via orthology, IEA based on CRTAP (Hsa), Crtap (Mmu)
